Set: TG(24:1(15Z)/16:0/20:4(5Z,8Z,11Z,14Z))
Species: Homo sapiens
Database: Harmonizome dataset HMDB Metabolites of Enzymes
Link: http://www.hmdb.ca/metabolites/HMDB51954
Set type: metabolite
Association: protein-metabolite associations by manual literature curation
Measurement: association by literature curation

Genes (34):
CPT1B, LIPE, APOC3, APOE, MGLL, LIPA, PNPLA4, LPL, PNLIPRP1, LIPC, LIPG, APOA1, P4HB, MTTP, CETP, SLC27A1, PNPLA3, PNLIPRP2, DGAT1, MOGAT3, PLB1, LIPF, CPT1A, CPT2, DGAT2,
CD36, MOGAT2, PNLIP, CEL, MOGAT1, APOA4, APOB, APOA5, CES1
